# 20042637-Table1

Organism: Homo sapiens
Source: Harmonizome dataset GeneSigDB Published Gene Signatures
Set type: PubMedID
Association: gene-PubMedID associations by PubMedID of publication reporting gene signature
Measurement: association by data aggregation

Genes (36):
TACC3, ATG16L2, BRI3BP, FUS, TK1, BTBD6, IFI44, INSR, FAF1, RGL2, BST2, ZWINT, CCNB2, CIAO2B, LRRC37A2, ENOSF1, TCF19, AATF, IFI44L, CCNA2, SERPINF1, MRPL53, SCCPDH, JMJD1C, LBR,
SLC25A19, FAM50A, PON2, UBE2C, IL6R, CENPF, ACTR3, POLD1, CDKN1B, CAMP, CCHCR1

Study: PMID:20042637
Link: http://genesigdb.org/genesigdb/signaturedetail.jsp?signatureId=20042637-Table1
